Gene list: tmpo
Organism: Homo sapiens
Source: Harmonizome dataset GeneRIF Biological Term Annotations
Set type: biological term
Association: gene-biological term associations from literature-supported statements describing functions of genes
Measurement: association by literature curation
thymopoietin. The protein encoded by this gene resides in the nucleus and may play a role in the assembly of the nuclear lamina, and thus help maintain the structural organization of the nuclear envelope. It may function as a receptor for the attachment of lamin filaments to the inner nuclear membrane. Mutations in this gene are associated with dilated cardiomyopathy. Alternatively spliced transcript variants encoding different isoforms have been noted for this gene. [provided by RefSeq, May 2010] (NCBI Entrez Gene Database, 7112)

Genes (3):
- TMPO (thymopoietin)
- EMD (emerin)
- SUN1 (Sad1 and UNC84 domain containing 1)
